Gene list: MP_ABNORMAL_LIGAMENT_MORPHOLOGY
Species: Mus musculus
Database: MSigDB 2026.2.Mm, Mammalian Phenotype Ontology
Description: any structural anomaly of the flexible bands of fibrous tissue that connect the articular extremities of bones
Exact source: MP:0005504

Members (50):
Slc12a2, Ano5, Insl3, Ndp, Mecom, Dcn, Pou3f4, Gabrb2, Plod2, Enpp1, Otos, Rxfp2, Man2b1, Ank, Hoxc10, Ctsl, Dmp1, Bmal1, Slc4a11, Hoxa10, Idua, Thrb, Itga11, Ids, Atp6v1b1,
Nfe2l2, Tnn, Slc4a7, Ldhb, Hgf, Dlx5, Notum, Mpv17, Gabra5, Naglu, Dspp, Prrx1, Gdf6, Slit3, Grid1, Dlx6, Antxr1, Ibsp, Thbs2, Slc12a6, Slc26a4, Postn, Gabrb3, Tnfrsf11b, Slc7a8
